# salt and pepper syndrome

Organism: Homo sapiens
Source: Alliance of Genome Resources disease annotations
Evidence codes: IAGP association of genotype and phenotype

A syndrome characterized by severe intellectual disability, epilepsy, scoliosis, choreoathetosis, dysmorphic facial features and altered dermal pigmentation that has material basis in homozygous or compound heterozygous mutation in the SIAT9 gene on chromosome 2p11.2.

Associated genes (1):
- ST3GAL5 (ST3 beta-galactoside alpha-2,3-sialyltransferase 5): implicated, IAGP

Identifier: DOID:0060470
Synonyms: Amish infantile epilepsy syndrome; GM3 Synthase Deficiency; INFANTILE EPILEPSY SYNDROME; infantile-onset symptomatic epilepsy syndrome; salt & pepper syndrome; SALT AND PEPPER DEVELOPMENTAL REGRESSION SYNDROME
Parent terms: is a autosomal recessive disease; is a epilepsy; is a syndrome
